GO term: regulation of protein localization to cell-cell junction
Species: Canis lupus familiaris
Database: Gene Ontology annotations
Description: Any process that modulates the frequency, rate or extent of protein localization to cell-cell junction.
Identifier: GO:0150106
Parent terms: is a regulation of protein localization
Regulates: regulates protein localization to cell-cell junction
Child terms with annotated genes: positive regulation of protein localization to cell-cell junction (3); regulation of protein localization to adherens junction (2)
Aspect: biological process
Evidence codes: IEA electronic annotation

Genes annotated directly (1):
- ZDHHC7 (zinc finger DHHC-type palmitoyltransferase 7): involved in, IEA

Further genes annotated to more specific terms (4):
DSG3, PECAM1, DSG2, VCL
